# cellular response to ethylene stimulus

Organism: Arabidopsis thaliana
Source: Gene Ontology annotations
Aspect: biological process
Evidence codes: IDA direct assay; IEP expression pattern; IMP mutant phenotype

Any process that results in a change in state or activity of a cell (in terms of movement, secretion, enzyme production, gene expression, etc.) as a result of an ethylene (ethene) stimulus.

Genes annotated directly (10):
- ARGOS (auxin-regulated gene involved in organ size): involved in, IEP PMID:23134674
- AT3G15356 (Legume lectin family protein): involved in, IEP PMID:19214436
- AT3G45410 (Concanavalin A-like lectin protein kinase family protein): involved in, IEP PMID:15067507
- AT4G32330 (TPX2 (targeting protein for Xklp2) protein family): acts upstream of or within, IMP PMID:26134166
- ERF73 (Integrase-type DNA-binding superfamily protein): acts upstream of or within, IMP PMID:21398256 | involved in, IMP PMID:21398256
- KNAT5 (homeobox protein knotted-1-like 5): acts upstream of or within, IDA PMID:19704797
- ORS1 (ORGAN SIZE-like protein): involved in, IEP PMID:21457262
- PLS (polari): involved in, IEP PMID:12172017
- PRP3 (proline-rich protein 3): involved in, IEP PMID:10712533
- RBK1 (ROP binding protein kinases 1): involved in, IEP PMID:18088316

Further genes annotated to more specific terms (70):
ERF6, RCD1, ETR1, MKK3, ERS2, ERF1, EIN4, TDR1, AT5G22270, EIN2, AT1G80580, EIN3, ERF71, SRT1, RBOH F, RR2, ERF104, RAN1, TRP1, ORA59, EIL3, SHN1, ERF2, Rap2.6L, RAP2.12,
ERF110, ESE3, ERF-1, ERF14, AT2G33710, AT1G28160, AT4G18450, AT3G11100, MBF1C, AT5G61590, ERF10, AT5G05550, ERF11, RAP2.2, AT5G07310, XCT, MYB72, RAP2.6, EER5, EIL1, AT5G07580, REF6, AT5G61890, MKK9, ERF7,
AT5G43410, ERF8, SRT2, THO1, ERF5, ERF13, BGLU42, ETR2, ERS1, ERF15, EBP, RABE1c, ERF9, GLIP1, ABR1, RAP2.4, RRTF1, ERF12, ESE1, AT5G51190

Identifier: GO:0071369
Synonyms: cellular response to ethene stimulus
Parent terms: is a response to ethylene; is a cellular response to hormone stimulus
Child terms with annotated genes: ethylene-activated signaling pathway (72)
